Organism: Mus musculus
Source: Mouse Genome Informatics, Mammalian Phenotype annotations of single-gene genotypes

Genes whose perturbation gives this phenotype (24):
- Arsa (arylsulfatase A): Arsa<tm1Gie>/Arsa<tm1Gie> PMID:10505624
- Arx (aristaless related homeobox): Arx<tm1Kki>/Y PMID:12379852
- B9d2 (B9 protein domain 2): B9d2<tm1a(EUCOMM)Wtsi>/B9d2<tm1a(EUCOMM)Wtsi>
- Canx (calnexin): Canx<Gt(KST286)Byg>/Canx<Gt(KST286)Byg> PMID:20400506
- Cav1 (caveolin 1, caveolae protein): Cav1<tm1Mls>/Cav1<tm1Mls> PMID:16750274
- Clcn2 (chloride channel, voltage-sensitive 2): Clcn2<tm1Tjj>/Clcn2<tm1Tjj> PMID:17567819
- Dbn1 (drebrin 1): Dbn1<tm1b(KOMP)Wtsi>/Dbn1<tm1b(KOMP)Wtsi>
- Dhx35 (DEAH-box helicase 35): Dhx35<tm1b(EUCOMM)Wtsi>/Dhx35<tm1b(EUCOMM)Wtsi>
- Dscam (DS cell adhesion molecule): Dscam<del17>/Dscam<del17> PMID:21904980
- Ebf1 (early B cell factor 1): Ebf1<tm1Rug>/Ebf1<tm1Rug> PMID:10556054
- Eif2b5 (eukaryotic translation initiation factor 2B, subunit 5 epsilon): Eif2b5<tm1Itl>/Eif2b5<tm1Itl> PMID:20826436
- Elp2 (elongator acetyltransferase complex subunit 2): Elp2<em2Bjw>/Elp2<em2Bjw> PMID:33976153
- Ephb1 (Eph receptor B1): Ephb1<tm1Dgen>/Ephb1<tm1Dgen> PMID:24997765
- H13 (histocompatibility 13): H13<tm1b(KOMP)Wtsi>/H13<tm1b(KOMP)Wtsi>
- Hspa5 (heat shock protein family A (Hsp70) member 5): Hspa5<baffled>/Hspa5<baffled> PMID:22821687
- Ltap1 (lipid transport auxiliary protein 1): 4933434E20Rik<tm1a(EUCOMM)Wtsi>/4933434E20Rik<tm1a(EUCOMM)Wtsi>
- Man2c1 (mannosidase, alpha, class 2C, member 1): Man2c1<tm1.1Tbec>/Man2c1<tm1.1Tbec> PMID:24550399
- Map3k12 (mitogen-activated protein kinase kinase kinase 12): Map3k12<tm1Shir>/Map3k12<tm1Shir> PMID:17108173
- Morc2a (microrchidia 2A): Morc2a<em1(IMPC)Wtsi>/Morc2a<em1(IMPC)Wtsi>
- Mycbp2 (MYC binding protein 2, E3 ubiquitin protein ligase): Mycbp2<tm1.1Adia>/Mycbp2<tm1.1Adia> PMID:17901218
- Polb (polymerase (DNA directed), beta): Polb<tm1a(KOMP)Wtsi>/Polb<tm1a(KOMP)Wtsi>
- Psph (phosphoserine phosphatase): Psph<tm1a(EUCOMM)Hmgu>/Psph<tm1a(EUCOMM)Hmgu>
- Shank3 (SH3 and multiple ankyrin repeat domains 3): Shank3<tm2.2Yhj>/Shank3<tm2.2Yhj> PMID:27161151
- Tubb2b (tubulin, beta 2B class IIB): Tubb2b<brdp>/Tubb2b<brdp> PMID:23727838

Further genes annotated to more specific terms (10):
Ttl, Trim67, Fbxo45, Celsr3, Chd7, Kptn, Islr2, Ank2, Fzd3, Rpgrip1l

Phenotype: abnormal brain internal capsule morphology
any structural anomaly of the area of white matter in the brain that lies between the lenticular and caudate nuclei, and contains a group of myelinated ascending and descending axonal fiber tracts that connects the cerebral cortex to the brain stem and spinal cord
Identifier: MP:0008128
Synonyms: abnormal internal capsule of telencephalon morphology
Parent terms: is a abnormal brain white matter morphology
Child terms with annotated genes: absent brain internal capsule (7); increased brain internal capsule size (1); decreased brain internal capsule size (4)
